Organism: Homo sapiens
Source: Harmonizome dataset TISSUES Text-mining Tissue Protein Expression Evidence Scores
Set type: tissue
Association: protein-tissue associations from automated text-mining of biomedical literature
Measurement: association by text-mining

Genes (2921):
DMD, INS, MYOD1, MYOG, DNAH8, MSTN, MB, CS, TTN, MYH6, TPM1, IGF1, RYR1, AKT1, PYGM, MYF5, PYGB, PYGL, FBXO32, PLN, PFKM, MUSK, TNNT2, MYEF2, NPPA,
ACHE, DAG1, PIK3C2A, CAV3, CASQ2, DYSF, GJA1, CASQ1, INSR, MYF6, IRS1, GATA4, PAX7, UCP3, RYR2, UTRN, BCHE, MGAM, GAA, ATP2A2, SOD2, PKLR, TNNI3, ALB, MYBPC1,
PKM, MEF2C, NEB, CAPN3, MTOR, SGCA, CACNA1S, LAMA2, CASP3, TAC1, CKM, PPARG, CALM3, CALM2, CALM1, HK1, GAPDH, CST7, LPL, MYL2, MEF2A, LEP, ACE, CAT, SLC8A1,
SRF, CAST, CAMP, RAPSN, GOT2, NOS3, PABPN1, SCN4A, PAX3, BMP2, MTM1, YIPF1, ATP2A1, ATIC, TNF, SGCD, RPS6KB1, EDN1, ACYP1, CHRNA4, AMPD1, GPX1, ACYP2, SGCG, PPARGC1A,
BAX, BAG2, MYLK, GPX4, GPX5, IL6, ALPP, ALPL, ALPG, GNE, GLB1, KNG1, NOTCH1, FKRP, PPARA, TGFB1, CALCA, CAPN2, FN1, FOXO1, VCL, MYOT, DMPK, ADCY2, JUN,
CTF1, EMD, HK2, LMNA, EIF4EBP1, CHRNA1, KCNJ2, KCNA5, CRYAB, COLQ, TPM2, CLCN1, QDPR, GOT1, AR, CALD1, ADRB1, PGAM2, DNM2, GCG, CRP, CD36, MEF2D, KCNJ11, ENO3,
HSPA4, ACTC1, FGF2, FKTN, RPS6, TRDN, SCN5A, TFAM, CSRP3, PTH, DOK7, MYOM2, HADH, CD34, ACTG1, UCP2, NPPB, MYBPC3, ACTA1, MDH2, SIRT1, MDH1, KCNQ1, LDHA, SLC2A1,
HDAC5, SMN2, PVALB, MBNL1, ADRB2, DNTT, HCN4, BAG1, MYRF, MYL12A, DECR1, MYH2, VIP, SELENON, SGCB, CA3, CKMT2, PGAM1, AK1, TP53, BPGM, GJC1, SMUG1, MCAT, VEGFA,
GJA5, TBX5, MYL1, ZFPM1, CNBP, SMN1, STAT3, POLG, MYH1, TTR, TRIM63, ASPSCR1, DES, ACTB, FOS, NFAT5, NPS, TF, HDAC4, GYG1, ANKRD1, TBC1D4, IL1B, CHRNE, CSN1S1,
NPY, HBA2, NKX2-5, UCP1, FABP3, BMP4, CHAT, ACACB, PMP22, CDH2, TRIM72, CKB, MMP2, EDNRA, FST, NPR1, MYOCD, MYL3, IRS2, KCNMA1, OBSCN, FOXO3, GUCY2C, IGF2, SCARB2,
CKMT1B, TPI1, CTSB, MYBPC2, LDHB, GYS1, MYH7, IGFBP3, RYR3, NGF, CKMT1A, MAPK14, ADIPOR1, KCNE1, TBC1D1, PGK1, SCARB1, CTSS, ANK1, SRC, FGF1, MFN2, HIF1A, AKT2, CTSD,
GHRL, SLC16A4, JPH2, KCNA4, BNIP3, G6PD, IDH2, LIPE, PTPN1, SLC16A3, SLC27A1, PCNA, EEF2, FXYD1, PLA2G1B, GSK3B, CNTF, HBA1, CHKB, ATP11A, AGL, HCN2, MYH4, DUX4L6, REN,
COL6A2, SST, ISL1, FLNC, FBP1, GSN, MLX, TWNK, CAMK2G, NRG1, SLN, HDAC9, CFL2, ABCC8, ALDOA, ENO2, CAMK2B, CCK, TNNI1, GSTA1, CAV1, ACP3, GSTA4, ACTN2, GSTA3,
RING1, GSTA2, NTF3, MMP9, MYH3, TACR2, SCN8A, GSR, GBE1, COL6A1, ANKRD2, SCD, BGLAP, AMPD3, ANXA5, NFATC3, NR3C1, POMC, COX4I1, F9, KCNJ8, F2, F8, RCAN1, GHR,
GH1, TNC, PKP2, ADIPOR2, KCNH2, MLC1, CA2, NCAM1, SYNM, PTPA, CD4, PDE5A, PPARD, CCN2, GFAP, CALR, HSP90AA1, CD68, S100A1, IGF1R, HMOX1, ITGA7, ALDOB, NT5E, CASP9,
MAPK8, HADHA, CCL2, AGTR1, LDHAL6A, EIF4E, ICAM1, TNNT1, TSPO, POMT1, PRKAG3, BECN1, GLUL, FASN, COL6A3, KCNJ5, PNPLA2, SSPN, SREBF1, CTSL, ESR1, ELP1, KCNC1, SLC25A4, RAC1,
GPI, TPM3, SYP, LBX1, TACR1, CPT2, RAC3, NOG, SCN3A, CASP8, ALDOC, LAMB2, RDH11, NRF1, LDHC, ADM, RUNX2, PRKD1, PNMA2, IGFBP5, BDNF, GNAQ, DUX4L8, GAL, MYL12B,
CHRND, LDB3, MYOZ1, LAX1, MAPK3, CD44, TRPC1, AGAP2, PPIF, JAK2, RETN, PHF12, PTGS2, MYOM1, TH, DSP, FNDC5, ETFDH, GDNF, VCP, STK11, ADRA1D, SELENOW, MPO, PRKN,
ANO5, CELF1, TNNT3, ERBB2, CAPN15, NOS1, HAND2, ADRA1A, UBE2H, SIX1, SHBG, MET, NPTX2, GLE1, ACADVL, MYPN, FTH1, OGT, DCN, MLN, ITGA2, OGDH, SURF1, CSN3, HTR3A,
MBD5, CCND1, ANK2, FGF6, HMGCR, NTS, FKBP1A, FTL, GRP, PTEN, FHL1, ACVR2B, LAMP2, G6PC1, NMT1, SPTB, SKI, BCL2L1, SLC18A3, WT1, TNNI2, CTRL, SACS, BCL2, SOCS3,
RNASEH2A, PDE4A, CHRNB1, MNX1, POMT2, LDHAL6B, TRPM4, CST3, POMGNT1, SLC2A4, AGT, ADORA1, TRPV1, EIF4G1, TAGLN, VDR, UCN, MTMR14, ADSS2, ADA, ITPR1, TES, CREB1, MYH8, ITPR3,
CRAT, SMAD2, MAP1LC3B, MPZ, MBTPS1, NFATC1, SERPINB3, DCD, NOS2, KCNE2, ILK, KCNJ4, VWF, ASPH, CPT1A, IGFBP1, GDF11, FRG1, MYOF, NR3C2, HCRT, DLL1, HSPA1A, LEPR, FXN,
ITGB1BP2, TXN, BIN1, PARP1, PSMC6, BMP7, NES, NPPC, RPTOR, TMOD1, MYBPH, SMYD1, KAT2B, AKR1B1, TRPC3, SNTA1, TEF, FGFR3, MCM8, EGFR, GCK, MLNR, FABP4, TMOD4, SRI,
BMP2K, CACNA1C, MESP1, FRY, SCO2, ACO2, SYPL2, TLR4, MYH11, TRIM55, PGF, PDYN, LGALS4, PTPN11, SHH, RPIA, PPP1R12A, KCNA2, TRIM32, CXCL12, RRAD, AKAP1, ADRB3, FLT1, CABIN1,
ERBB4, SP7, KIN, CBS, IGHMBP2, YY1, SLC2A4RG, EGR1, GRK2, TRPC6, NOX4, TCAP, NFKBIA, MSC, MFN1, LRP4, GAST, EIF2AK3, DGUOK, TRPC7, NAV1, PLIN5, CAPN1, H3-3B, H3-3A,
KDR, HSPD1, AMPH, HSPB2, MBNL2, CDKN1A, FGFR1, H3-7, ADO, DTNB, FGF21, SIRT3, HARS1, MAPT, HSPB8, HGS, CARD16, STIM1, KCNIP2, TIMP1, PPP1R3A, APOE, HRAS, HAND1, PXN,
MYLK3, SNTB1, GATA6, PPP3CB, CDK2, ID1, JUP, KCNE3, PDE8B, DGAT1, VCAM1, SUCLG2, KCNN3, HMGB1, TSKU, PFKFB3, NEBL, XIRP2, ENO1, ACTN1, CAVIN1, DDIT4, CACNA1G, KCNJ12, IGFBP2,
JPH1, SMAD3, MIR133B, SDF4, FOXK1, IAPP, RHEB, ZNF135, ADGRV1, PLIN1, ADAM12, ULK1, CD79A, ZHX2, ADCY6, FSTL3, ADRA1B, B3GAT1, HCN1, BAG3, ANGPT1, OPA1, DLK1, GAPDHS, PTPN3,
PHKA1, FLNA, SLC2A2, ELOVL2, NANOG, PFKL, KCNJ3, NTF4, CMYA5, ATG7, CNR1, PTCH1, DDIT3, ZNF484, MLYCD, LYZ, AVP, SPP1, AHNAK, TNFRSF1B, MYL11, TNXB, TNXA, WNT3A, UTS2,
FOXO4, TBX6, CDC42, DBH, MAPK7, PRIMA1, THY1, PRSS21, SUCLA2, MAP3K5, IGF2R, CDKN1C, CCNA2, NGFR, GAD2, CDKN2A, SOCS2, HSF1, ATP2A3, PFN2, GUSB, NFATC4, ISCU, PRKAG2, OXTR,
RGS4, PDGFB, SGCE, SLMAP, EXT1, MAP4, ACTG2, SIX4, COX7A1, BMAL1, HSPB6, SYNE1, PROM1, SELP, MMD, PFN1, SLC9A1, REXO2, MME, TSPAN7, SCN1B, SRL, CD59, GGT1, TARDBP,
TMSB4X, JSRP1, GRB2, CDK4, IRX4, ROCK1, HSPB1, THBS4, FASLG, TNFRSF1A, APOLD1, ID2, PAPSS1, KCNA1, TEAD1, SLC16A1, KLF4, PFN4, TCF3, MYL6, CTSH, AMPD2, AKAP7, TYRO3, LOX,
CMA1, PPP3CA, PIK3CB, IL10, PITX2, MTMR1, ADSL, ETV3, FGD1, MYOZ2, TACR3, BCAT2, TNFRSF12A, SIX5, RFXANK, THBS1, KIF21A, GYS2, UGP2, CDK9, JMJD6, CASR, FHL2, SPARC, IL15,
VGLL2, EEF1A1, EIF2S1, DGKZ, CHRDL1, KLF10, HDAC1, EDN3, HSPA8, UBE2S, TYMP, APPL1, RB1, DNM1L, COX6A2, F3, CDK5, GDAP1, ATF6, GNA11, INA, CAV2, CFTR, GATM, IL1A,
CLOCK, EDA, GHSR, APOB, PER2, SDC4, MBNL3, TADA3, IKBKB, EPO, APOA1, TSC2, STX8, CAVIN4, ROCK1P1, MAPKAPK2, ST8SIA2, ERBB3, RGS2, SMTN, HBEGF, KLF15, ATG5, WNT11, APP,
PLEK, RRM2B, RBM24, GNA15, DPP4, PDLIM3, TGFB3, AMY2A, DMRTA1, EEF1A1P6, PRNP, XIAP, RBP4, OPRM1, MMP10, CHRNG, HLA-B, TRH, CAPNS1, BBOX1, RAC2, ANK3, EEF1A2, AIFM1, PIK3C3,
SEPSECS, LMNB1, GABARAPL1, SLC4A4, CHRM3, NUMBL, OMD, RPS6KA1, SLC38A2, SOX6, TCF21, REL, STAT1, GFPT1, NAMPT, PIK3CG, DIABLO, HJV, RBFOX1, POPDC2, TAFAZZIN, SMAD5, MSX1, ACKR1, GABBR1,
FGF5, BMP10, CRH, FAT1, GATA5, F2R, DSG2, FGF4, IMMT, FUT2, PTGDS, ESRRA, HRC, CEBPD, CP, VDAC1, NGDN, BCS1L, SIK1, HYLS1, FGF7, LATS2, NEURL2, GK, MAP2K3,
SOX2, FRMD6, ACACA, TGFB2, TIMP2, EPOR, MECOM, ACTN4, ATP5PO, MIF, SOX9, S1PR2, FSTL1, ALDH2, TBX20, BSCL2, CAMKK2, CTSC, CRHR2, PDE4D, SMURF1, SOD1, VEGFB, PER1, CTNNBIP1,
GSK3A, PAK1, SEMA3A, CNTFR, RIPK4, SELE, CYP2J2, NPR3, CCKAR, GCH1, FGFR4, COG2, UCN2, IFI30, OXCT1, TBX3, DUX4L9, MMP1, UNC45B, SNTB2, APAF1, CASK, AQP4, UBE2K, GJB1,
PPP1R1A, CAPN10, PPP1R14A, M6PR, ACE2, CHRM2, PLIN2, PGR, CALB2, PRF1, SIRT2, ESR2, BMPR1A, MYH9, PC, ELAVL1, NRAP, COL1A1, LAP3, PTPRD, TARBP2, EPM2A, ANXA7, CAND2, VIM,
KCNK2, SMAD4, CXADR, ANGPTL4, SCX, ATF3, KMT2A, GJB6, ALK, GYPA, CACNB2, SHC2, SLC25A20, GAP43, NF1, PTPN12, TEAD4, VAMP3, PLEC, TRPV4, POPDC1, GLRA1, STX4, GLS2, PRDX5,
ANO1, CLEC2B, MYO5A, SLC3A2, SLC7A11, TBX18, PYY, CACNA1H, TFRC, TAP1, FUS, CHRD, FGFR2, PTHLH, SP1, MYH7B, FGF23, WFIKKN2, RTN4, SPHK1, MAMSTR, GPX3, PLG, CAPZB, SMYD2,
SELENOS, GLS, MYH10, GRB10, PPP1CA, CALB1, PRKG1, AGPAT2, P2RX1, PPY, THRA, HEY2, ARL2BP, ATP2C1, ZFPM2, ITGAM, SDC2, ANXA6, SERPINE1, TNPO3, TBPL1, GHRH, HEY1, RPS6KA5, FOXP2,
TNS1, IL1RN, MAPK11, MDM2, PPP2CA, HSD11B1, SIRT6, GPR83, AKIRIN1, CANX, SMAD7, AASS, FTO, CCND2, AGRN, NME2, TUBA1A, AARS1, NKX6-2, TBX1, RET, CCND3, ATG12, SETD1A, POLG2,
TEAD2, MAP2K1, RAPGEF3, HNF4A, FBP2, RALA, CORIN, ASIC3, DVL1, TG, C16orf82, MAPK9, ODC1, ACTA2, COL1A2, COQ2, BMPR2, TXLNB, ELOVL6, GPT, MYLK2, TBK1, PGC, PTN, MPIG6B,
MARCHF7, SLC27A4, CXCL1, COX5B, PHKG1, CLCN3, S100B, ITGB1, MYOZ3, BCAT1, BCL2L11, PPIG, GAMT, PFKP, DEGS1, ATP12A, LSR, AKAP13, SUV39H1, NHLRC1, MON1A, ATP4A, MRTFA, IDE, EID2,
SLC17A5, DDIT4L, HPR, CALCRL, GLRX, HSPB7, TK2, TRPV2, MSX2, KCNAB1, APLNR, TSHR, COL3A1, SFRP2, CLCA4, NUMB, ACADS, CHGA, DEPTOR, LRRC10, HP, XDH, CISH, PPP1R3C, MIR21,
CLEC10A, TBP, XIRP1, KLK1, PDK4, ELANE, NOL3, NID1, MYO1C, BGN, AGER, CARD17P, PGM5, SYNPO2, ARHGDIA, POTEI, PLA2G2A, RBM20, SUCLG1, PPP1CB, SLITRK1, NME4, NME3, IL2, GLP1R,
PUS1, RPE65, NAIP, LPIN1, RCAN2, TXNRD2, SIX2, LDLR, ACT, MAP2, PSENEN, PSMD4, CFD, CRIP3, EEF2K, TXNIP, NDUFAB1, KCNQ5, SIRT4, MGP, CDH5, SQSTM1, IDH1, GSTM2, SPG7,
SNAP23, TRIM37, HDAC2, POTEF, TRPC4, ATF4, PI3, GLRB, SARS1, TMOD3, COX6A1, PITX1, SULT2A1, NCS1, CLCA2, ADK, SMARCA4, MYH13, C3, KLK3, NDUFB5, ITPR2, NDUFA1, MARK3, HAMP,
FBXO40, SERPINB6, AKT3, KCNMB1, IFNA1, BMP6, PFKFB2, MATR3, ID3, PMP2, FBXO17, PEG3, RICTOR, RGS3, PRDM16, TIMP3, PTS, MTO1, ETFB, GGT2P, MEOX2, CYGB, TERF2, ZC3H12D, GJA4,
MLANA, PDGFRA, SIRT7, FPGT, CDH1, FBN1, CDH13, MYC, SLC25A16, HTR4, CCR2, BANF1, EZH2, ATP1B4, GDF15, CXCR4, NMS, USP19, ORAI1, S1PR3, BIRC5, PLA2G6, FURIN, SLC6A1, MRTFB,
WNT2, PDE3A, NFE2L2, SEBOX, SLCO1B1, TLR2, DACH2, XG, CDKN1B, APOBEC2, CLCA1, SLC16A2, STAC3, MEOX1, UBA52, ARPP21, IGLV2-8, PTPRC, KCND2, GPC1, PLAU, ENTPD2, HRH2, ZYX, NOTCH3,
TMEM70, TNFSF13B, APOC2, AHR, MCAM, HTR1A, DNAJB2, EIF3F, FBXW2, CLEC3A, MN1, LBR, GAN, DPP7, PKN1, MMP14, NR4A1, RAB10, PCLAF, MGAT4C, DST, MT-ATP8, HGF, AHNAK2, HMOX2,
HLA-C, OGN, PRSS3, LATS1, SGCZ, VLDLR, FBN2, ATM, SELL, CYBB, KRT20, RGS5, TIMP4, CNTN2, ADCYAP1, EDNRB, ACKR5, CD99, VCAN, DNAJB6, CA1, DYRK1A, EPB41, AP2M1, CDON,
PDLIM5, SLC12A3, TRIM54, CTSA, B2M, KCND3, TMEM119, MEGF10, LNPEP, NOTCH4, ACVR2A, SDHA, SMARCD2, NEDD4, RBPJ, P2RY2, SMO, CYCS, GMPPB, CTNNB1, ECE1, MC4R, FOXK2, PPP1CC, MYD88,
DUOX1, RHOQ, WNT1, FUT4, TRPM7, ARRB1, GABPB1, IGFBP6, HES3, MMUT, SOST, NEUROD1, LGALS1, MBP, TJP1, DICER1, EYA2, LGALS3, NMU, LIFR, SIRT5, DYRK1B, FRZB, FBXO25, TLN2,
MACF1, PHKB, PHB1, TGFBI, TMEM43, SLC16A7, CD163, HPGDS, IGLL5, P2RX3, SNRNP27, MAG, STXBP3, PARVB, ETV4, MED29, NR1D1, CA5B, OBSL1, DAPK3, STAB2, HCN3, S1PR1, SMPD1, INPPL1,
PURB, RAMP2, TAT, VASP, SPAST, IGLV1-50, DPM3, HSP90B1, BMP3, CXCL8, EGLN3, NR4A3, COMP, LPA, SERPINA4, DHRS7C, DLG1, ALPK3, EHD2, SLC2A11, PPARGC1B, CCNT2, BARX2, PTBP1, ANGPT2,
DLD, CREBBP, PDPN, COL12A1, KCNE5, TBX2, EPHX2, HRH1, FADS2, SLC25A19, KRT7, CACNB1, CNDP1, CTBS, ARHGEF12, MRI1, CORT, DLX5, NUDT7, DNAJC5, KCNQ4, PRRC2A, RAMP1, FRG2, ASB2,
NOCT, GPT2, ELAVL3, LPP, CYP11B2, ENPEP, ADCK2, GPHN, XBP1, WNT5A, SGK1, UBTF, IGFBP4, HSPB3, BSG, NDUFS7, CRY2, DUOX2, ANG, RRAGB, SCN10A, NRIP1, TRIM21, PRDX3, TKT,
BCR, ART3, UBE2I, COL18A1, MMP7, NCR3, CEBPB, GNRH1, CTDP1, GTF2IRD1, MAPK1, RAVER1, FBLL1, CASP6, PLAT, UST, BMP1, CR1, COX5A, XYLT1, ATP1A2, EPHA4, PNP, OCM2, HOXC10,
LARGE1, SERPINC1, FKBP14, GPBAR1, NOX1, PFAS, CBL, JAK1, TERT, IRF6, ACVR1, RO60, UBE2E2, SIRPA, ACAN, DNASE1, NSF, LRP5, CCKBR, VGLL4, ZFP64, STXBP4, RNF31, EFS, NFATC2,
IL18, FADD, LCK, MYL6B, KCNA6, PTGES, MARCKS, HEXA, KCNE4, SIL1, CIB1, CACNA1A, LMO7, GPIHBP1, WRNIP1, PORCN, B3GALNT2, SETX, IFNB1, DIO3, WDFY2, HEXIM1, PIK3CA, HSPG2, AURKA,
PTGIR, HES2, GFER, ATXN3, MAP2K4, FER1L5, JARID2, LCORL, RHOD, BDKRB2, SAR1A, ALLC, SHF, NDUFV1, KLK15, GRHL1, HAT1, SP6, MTR, PRX, CHKA, SMAD9, GNAS, BBS2, PAH,
STAU1, RAP2B, PROS1, PKD1, OSTN, ATG4B, SKP1, GREM2, PKD1P6, FADS1, RBFOX2, AMD1, AP1M2, THAP5, NDUFS1, ARF3, INSC, NDN, FXR2, FOSB, KCNQ2, WNT7A, IVD, FMN1, MTTP,
PDSS1, NLE1, CHRFAM7A, TOMM20, CAMK2D, PLIN3, HDAC3, SMPD2, LMOD3, PER3, FOXP1, IL33, GSTM1, PDXK, ITGB2, XPO1, CADM1, TFEB, PRL, PLCB1, HBD, FGF8, RAMP3, HSPBP1, CHRDL2,
RTN2, DKK1, EIF6, ETFA, GDF6, MAOA, SRY, NDUFB8, NEU2, PGM1, PPRC1, HBB, TGFBR2, LIPC, HSD11B2, MYO1H, CTH, FOXM1, PTGS1, EIF2B5, TXNDC9, PTK7, SOX15, GPR176, MYO1E,
BMP5, MAP2K7, FBL, MMP13, NEXN, TFB2M, CACNG1, IARS1, GDF2, MMP3, A4GALT, RAB1B, THRSP, MAPDA, B4GALNT2, HDAC7, ACLY, P2RX2, PPP3CC, CYP3A4, ATP2B4, NT5C1A, ALAS1, LEO1, SLC6A8,
CTNNA3, KCNAB2, NDUFS4, COMT, S100A9, PPP2CB, EGR3, PNKD, SRSF2, TMEM255B, GZMM, CASP2, PPP5C, CFL1, PFKFB1, POMK, MAP2K6, NGB, PCYT1A, ERN1, ZMPSTE24, HM13, HLA-DMA, DAND5, PPEF1,
MYL7, OMG, CCNT1, KLF2, SSBP1, CRY1, MDK, WNT10B, RACK1, PTGER4, HMGA1, TRAF6, JUND, SLC2A5, EWSR1, CNN1, HLA-DOB, IGLV3-9, RUNX1, SMTNL1, OLR1, HES6, CSF2, ATP1A1, MUSTN1,
GJD3, PENK, ANXA2, FLNB, RHD, LRBA, MTX1, ROCK2, FHL3, CLIP1, COL19A1, PRKCD, GYPE, SAG, SNRNP70, GCLC, USP5, ACVR1B, KCTD6, FIG4, RGS6, ALS2, CTNS, BIRC2, ASB15,
GPD1L, ANKRD23, FECH, TLL2, TCERG1, HMGA2, GARS1, SIM2, CYBA, UQCRB, NRP1, ENDOG, KRT14, CXCL10, EID2B, STC1, SPRY1, UBE2D4, SUGP2, SLC25A6, PPP6C, PIDD1, TLR3, GOLPH3, TNFRSF11B,
SLC8A2, TMEM11, NMRK2, ACAD9, OCM, ARNT, ZKSCAN7, EPHB3, TYR, MTMR2, ASB5, OPRL1, CSRP1, FERMT2, COX10, UQCRC1, PRKAA2, KCNG2, GRK5, INPP5F, PDLIM1, BDH1, CLEC2A, PHOX2A, CREM,
PROK2, AGRP, KIF5B, BLVRA, HNRNPA1, WAPL, BTG3, STAT5B, SETD2, NQO1, E2F1, GSS, SIN3A, LIM2, FSCN1, ESRRG, SPTBN1, LAMA5, BCKDK, AFP, PYCR1, ARHGEF1, PPP4C, NCBP1, ETHE1,
EZR, CCL3, ADORA2A, NCOA1, ABCG2, TRPA1, KCNN2, CSNK2A1, RASD1, PINK1, NANP, SLC2A12, E2F4, ATF2, RPS6KA3, HPD, RASSF1, SLC16A8, RALGAPA1, UBE2A, WDR25, TPM4, PAX2, SLC6A6, NCOR1,
POLDIP3, KL, HSPA5, COX15, UBE2E1, CDIPT, DPT, IGFN1, KEL, ADORA3, MKI67, SCN2A, HSPE1, UBE2T, NR1D2, ZFHX3, POLI, SDC1, MSRA, VRK1, SORD, MKX, SERPINE2, LRRN1, GTF2I,
CAND1, PTH1R, NRTN, CACTIN, ZFHX4, ATP1B1, OGA, SERHL, THBS2, ITGA4, DUX4L4, RBM4, C5AR2, NOVA2, GATA2, NDUFB11, TGM2, MIXL1, LIPG, KHSRP, AOC2, CRPPA, MPV17, CRHR1, FBXL4,
EHD1, SDS, ALKBH1, ISX, SLC6A7, YARS2, THTPA, USP28, SHC1, PARK7, CXCL2, MKNK1, TREH, FICD, COL13A1, SMARCA2, HHAT, PIK3R2, F2RL1, LIMS2, CRYGD, NDUFA5, PLD1, CDAN1, CUL1,
NR0B1, C1QTNF5, RNF112, NCAPG, TWIST1, GLRA2, MYO18B, UBE2G2, CSNK2B, DGAT2, FXYD3, STX1A, SLC25A27, ZBTB42, CELF4, USF1, WTIP, SELPLG, LIMS3, KLHL2, DIO2, NEO1, PRTN3, DEXI, MAP4K3,
LARS1, CCN4, ASIC1, TIGAR, PNPLA6, SSRP1, CD19, XK, MIR214, SYN1, COX8A, PPT1, FOSL1, CACNA2D1, PLS1, ITM2A, AOC3, KIT, HSF4, C5AR1, NUAK1, MECP2, FYN, UBE2E3, TCF4,
HOMER1, KBTBD13, SORBS1, IFRD1, CA9, IGLV6-57, NDUFS3, IL11, BCO1, SLC17A6, TCF12, UBR5, HDC, DSC2, AQP1, VGLL1, NDUFB6, HTT, PRKCA, ART1, CD55, ABHD5, UBE2L3, YARS1, RAB4A,
TRPC5, DMWD, SFRP1, SLC7A5, SLC6A5, DUSP6, OVCH1, GLI1, EDC3, RFC2, CNOT2, BNIP1, PGD, HOXA11, FOLH1, CPT1C, ITGB4, ERG, PPP1R2, KRT8, CCDC34, IGLV3-10, PPIA, PDHB, MRPL10,
MGME1, BBC3, HLA-DRB1, ADPRH, CCN1, KCNB2, HTRA2, IL4, ESAM, A1BG, EPB41L1, FNDC1, GOT1L1, NEFL, NAAA, LMCD1, PAX1, PHGDH, TFDP3, TEAD3, TMPO, HTRA1, ACAD11, COX6C, NBR1,
HES4, COQ8A, CRK, AKIP1, ERC1, PALLD, RXRG, KIRREL3, BLOC1S6, SCN3B, CCDC78, MLXIPL, RELA, TPRG1L, LCMT1, CD47, RAG2, FOXC2, USP14, CCNDBP1, TPH1, TGFBR1, NDP, CYSLTR2, LSM5,
DCTN4, B3GALT6, FOXH1, TLR9, OTC, NFIX, IDH3B, RXRA, LAMP1, TFE3, TNNC2, PAM, FABP5, BACE1, SRMS, ACSL1, MIDN, CFB, CPN1, HAX1, NAP1L1, NPTXR, CDH15, F7, PSMA6,
NUCLEOLIN, PNMT, CLIC2, CXCR2, PGRMC1, VARS1, ATP6AP1, FBXL20, SERPINA5, CTNNA1, PIK3R1, PREPL, DPP6, ATOH8, RBMS1, ITGA5, NRCAM, SCLY, MICAL2, JDP2, MID1IP1, COL4A1, LHX3, APEH, PDP2,
FXYD7, ABCC2, HACD1, P2RY11, PPAN-P2RY11, RAPGEF4, PLA2G4A, P4HB, TMC4, PPP3R1, NME1, PANX1, TTC24, PRR32, VAPA, GARIN3, PDZD8, DNAJB1, PRKAB1, PDGFRB, ACOT7, SOD3, CYP2B6, SUPV3L1, THAP1,
LMNB2, FGF9, BNIP3L, VAMP5, LIG3, SVIL, HFE, RPS6KA2, HPRT1, THBD, TRPM8, GIP, ACAT1, INPP5K, COX7B, ATP2B1, ATXN2, BEST1, COL15A1, CD40LG, CALCR, MAST4, DTNA, ITGB6, NR1H4,
IDH3G, TMEM182, S100A8, BDKRB1, AK6, RASA1, AGTRAP, NID2, ACSL4, UBE2D2, TBCA, BIRC3, PPP1R12B, NEFH, MYL9, FANCB, SLC22A5, CA4, ARTN, SHOX2, CXCL9, SLC17A7, MFF, MTMR4, P2RX4,
TRAF7, FFAR2, PHKA2, AMH, SRFBP1, KRAS, RPGRIP1L, MMP8, FDX2, OLFML3, AKIRIN2, TGM1, PID1, GLRX2, FOXA2, NALCN, TBX4, GFM1, RND1, CSRP2, GLA, DAPK1, RORA, MT1A, USP25,
PNOC, CCL4, DDX20, NME1-NME2, INSIG1, ASH2L, ZNF704, PTK2, LITAF, IGF2-AS, ST3GAL4, SMAD6, LY96, DQX1, GADD45A, CD38, TPO, DPYSL5, FOXF2, COQ7, P2RY1, TRAPPC9, H4C3, H4C2, H4C1,
H4C6, H4C5, H4C4, H4C12, H4C11, H4C9, H4C8, H4C15, H4C14, ABCC9, PTPRF, MAEA, IDH3A, TPP2, KDM6A, HSP90AB1, CSK, ADD1, H4C13, ENG, H4C16, CLMP, RARS1, MYNN, UBR2,
VAMP2, CELF2, PANK1, CNTN3, NHLH2, NDUFA12, MX1, STYXL2, IFNG, EPHA3, CTNND1, CYP27B1, MITF, LAMA4, TCF7L2, HAGH, KNL1, PLCL1, MTSS1, GAB1, UBA1, PDHX, MMP11, MRO, CDK1,
TNMD, OGG1, DCTN1, STAT5A, ZNF675, MMD2, LYVE1, SYT1, PPP1R12C, EN2, HSPA9, HMBS, NDUFA9, DOCK1, FZD1, HFM1, PDE4DIP, SORT1, CCR5, DHFR, TGFA, PSMA2, LTBP4, WBP1, LRRC39,
UTS2R, PIGY, SOX17, SPTA1, ADGRL4, VEZF1, PFDN4, SAA1, SOCS1, PKIA, SDHB, SDC3, FOXD3, IGHV3-30, RPL32, SERPINB1, LCN2, KRT5, PTK2B, MRPS21, BTNL2, REEP1, SPTLC1, ADAM17, MEFV,
CSPG5, CHD3, VEGFD, SH3BP5, APOC3, ANXA1, C1QTNF9, LMX1B, SNX13, HLA-A, P2RY6, COL22A1, GBP6, JAG1, RPS19, CTTN, YWHAZ, PARG, TACC2, PRSS12, NDUFS8, P2RY14, FOXP3, RGMB, ITGB8,
NMB, PIAS1, GSTP1, ANPEP, S100A4, HOMER2, ESD, UCN3, PLCG1, ITGB3, RNASE3, CAMK4, MAF, TWF2, TXNL1, TICAM2, UBE2C, SPSB1, ACOT1, TAS1R1, TRPM6, SLC27A6, COL2A1, SBF2, MLXIP,
CISD2, EYA1, NKX2-1, LCT, PTGDR, MYO10, KAT5, NR1I2, H6PD, LIF, ZEB1, MRRF, PCSK7, YBX1, ABCB1, NETO2, IL2RA, ELSPBP1, NDRG1, RNPEP, PSMB7, FMR1, NFS1, MMP12, S100A6,
KALRN, CFAP410, TRIB3, STRADA, SELENOK, FITM2, MYL5, CRIP2, PLA2G2D, CCNB1, IGLV2-14, CLEC3B, MAP1B, FGF16, MRPL28, NPNT, SRPRA, CDC42BPG, CPA6, HAS1, STAT6, AKAP10, SNRNP40, TRIP12, PPCS,
PLA2G10, LCOR, ATE1, KLK4, TBXA2R, CYP1A1, LRPAP1, KLHDC10, AHSG, HDAC6, PDCD4, ASS1, ETS1, TGM4, UQCRFS1, ABCA1, UBB, IRF1, RBFOX3, KCNK3, AMT, TOP2B, GIMAP1, PDHA1, TMTC1,
ASIC5, SUN1, NF2, ARMC7, MSLNL, ZP2, MKLN1, TARS2, AURKB, ATP1A3, SPAG9, SRPK3, UBE3A, EDN2, MIR223, EFNA5, ANOS1, HOXA4, NEFM, RHO, DPAGT1, GLRA4, DRD2, NBPF1, PTGFR,
ITGB7, PKD2, STAP2, PRB3, IFITM2, GAS2, ATP5F1B, TP53INP2, BHLHE41, GGA2, MCOLN1, LSS, MAP3K7, CARTPT, VPREB1, FRG2B, ZNF77, PTX4, AGTR2, PIGM, ADCY8, IRX2-DT, CACNA1D, TBC1D14, NEU3,
E2F3, PARVA, KRT77, NFKBIB, PRODH, KLK7, VIL1, P4HTM, DNMT1, ALYREF, GPRC6A, BTBD1, GABARAP, TLL1, PGM3, EXTL3, SMYD3, MYMK, FGF13, KCNC4, IGBP1, IRX5, KCNA7, TTC34, FLOT2,
HEXB, C9, SLC6A2, SEMA6C, HNRNPDL, LPCAT3, PPME1, CST4, MGAT5, KRT3, ITLN1, CCL13, POPDC3, KITLG, CTLA4, MARK2, SCN9A, AIRE, SLC44A1, AHCY, PHKG2, RPS20, BAG6, FBXO9, LMF1,
COQ9, NDUFA2, LCA10, SLC22A2, SLC29A1, TLN1, JUNB, CD6, BMI1, DERL3, PLOD1, TIPARP, TWIST2, CYB5A, TBCC, GPER1, NRG2, EPGN, ARG1, INSIG2, STIM2, MLIP, LUM, MAX, GC,
NOC3L, XRCC6, TOMM34, PAMR1, FBXO38, RANGRF, SNTG1, WDR26, CCNG2, SLC4A1, SOX1, CUL3, SLC8B1, HSBP1P2, CYP4F22, MAVS, TAB1, DUSP1, RGS16, CLIC5, STAT2, MYOM3, KIFC1, IL18BP, ADAMTSL3,
SNRPD1, MUL1, HSD17B6, POSTN, NECTIN1, ATG4C, CD63, GDF5, ARAF, DNMT3B, FBXL22, SMTNL2, TAC3, NAPA, MRAS, CETP, GPNMB, CREBL2, HPSE, SCN1A, KIF1B, SLC5A7, SETD7, NTSR1, GALC,
CARS1, SLC12A1, AIFM3, MAML3, CCN3, THOP1, NFIC, MSTO1, CSTB, EMC7, NDUFB3, REXO1L1P, PM20D2, USP43, MDFI, YME1L1, COX20, MAGEE1, ANO10, FKBP4, MMP25, PROX1, CRX, RPLP0, CAPZA3,
ADAM9, PTGIS, ATP5F1A, TERF1, VANGL2, AMIGO2, HOXB1, CRYAA, SP3, BLOC1S4, C9orf72, KRT18, COL5A1, PTMS, MPI, STBD1, EPB41L2, P2RX7, MPG, ERCC1, PF4, GRB14, TFB1M, TALDO1, PRKD2,
SULT2B1, UBE2N, EIF5A, CCNE1, USH1G, YWHAG, HCRTR2, VAMP1, IRF7, EHMT1, HNRNPD, PSEN1, CCR10, GPD2, CRABP2, CORO6, PPFIBP2, ATG14, FIS1, NOP56, SLC16A6, HOXD8, DNASE1L1, PLIN4, TBX15,
FKBP1C, RPL36, FOXJ3, HOXC9, ADCY4, RNF135, ADCY7, ADH1A, ADAM23, EYA3, SLC2A6, SLC22A4, ADCY5, ADCY1, ADCY9, ADCY3, SRRM2, UBIAD1, PRDM1, ADCY10, LUZP6, KRT2, NALF2, SLIRP, LPO,
NMUR2, RNF13, COPRS, FSHR, SIMC1, SMYD5, DUSP29, DENND4C, SMPX, DYNLT1, TNPO2, EHD4, LSAMP, ADAM22, MEGF6, HOXC6, RIPOR2, CHST3, SMYD4, DKK2, KLHDC2, KCNT2, AAMP, SDSL, ESRRB,
NDFIP1, NOMO1, LAMA1, JMJD1C, OR2D2, RAB8A, RAB35, MYL10, TST, FLOT1, EPYC, USO1, HNRNPU, VDAC3, LMAN1, LRRC41, RBPJL, ANXA4, PKD1L2, RBM14, IRF2BP2, ENGASE, DCTN3, NEK6, CLTC,
HOXA5, ELK4, SUPT16H, ASL, DDX60, HMX1, CELSR3, OAZ3, KTN1, TGOLN2, MIIP, DKK3, ACAA2, RCN1, CRCP, AGO2, PHIP, H1-2, MED18, PPAN, POU5F1B, TUBE1, STX16, SRSF3, ARL6IP4,
HSPA12A, CCNK, FBXO2, COG3, SERPINA3, EML5, STX10, SBNO2, ADAM8, JAG2, DNASE1L3, PLD3, HOXD9, PLCB3, SLC25A11, DRP2, GZMB, GNPDA1, TAF3, RBBP9, CRLS1

Gene list: muscle
A body tissue consisting of long cells that contract when stimulated and produce motion. (BRENDA Tissue and Enzyme Source Ontology, BTO_0000887)
